GO Biological Process Annotations 2025
Organism: Homo sapiens
Source: Harmonizome
curated annotations of genes with biological processes

MRPL18, PNPT1, TSTD1 (rRNA transport; The directed movement of rRNA, ribosomal ribonucleic acid, into, out of or within a cell, or between cells, by means of some agent such as a transporter or pore. (Gene Ontology, GO_0051029))
NES (positive regulation of intermediate filament depolymerization; Any process that activates or increases the frequency, rate or extent of intermediate filament depolymerization. (Gene Ontology, GO_0030844))
GFM2, MRPL58, MTRF1, MTRF1L (mitochondrial translational termination; The process resulting in the release of a polypeptide chain from the ribosome in a mitochondrion, usually in response to a termination codon (note that mitochondria use variants of the universal genetic code that differ between different taxa). (Gene Ontology, GO_0070126))
ADCY8, CFAP69 (olfactory behavior; The behavior of an organism in response to an odor. (Gene Ontology, GO_0042048))
ACTN2, CARMIL1 (actin filament uncapping; The removal of capping protein from the end of actin filaments to free the ends for addition, exchange or removal of further actin subunits. (Gene Ontology, GO_0051695))
SYT7 (short-term synaptic potentiation)
COL5A1 (integrin biosynthetic process; The chemical reactions and pathways resulting in the formation of integrins, a large family of transmembrane proteins that act as receptors for cell-adhesion molecules. (Gene Ontology, GO_0045112))
RAN (snRNA import into nucleus; The directed movement of snRNA, small nuclear ribonucleic acid into the nucleus. (Gene Ontology, GO_0061015))
CYP2E1 (4-nitrophenol metabolic process)
TBX20 (lateral mesoderm morphogenesis)
ZDHHC15, ZDHHC2 (protein localization to postsynapse)
DNA2, LRIG1 (DNA replication, Okazaki fragment processing; The DNA metabolic process, occurring during lagging strand synthesis, by which RNA primers are removed from Okazaki fragments, the resulting gaps filled by DNA polymerization, and the ends ligated to form a continuous strand. (Gene Ontology, GO_0033567))
SHTN1 (actin filament bundle distribution)
TBX20 (lateral mesoderm formation; The process that gives rise to the lateral mesoderm. This process pertains to the initial formation of the structure from unspecified parts. (Gene Ontology, GO_0048370))
TUT1, USB1 (U6 snRNA 3'-end processing; Any process involved in forming the mature 3' end of a U6 snRNA molecule. (Gene Ontology, GO_0034477))
CDSN (regulation of cornification)
ACADL (carnitine catabolic process; The chemical reactions and pathways resulting in the breakdown of carnitine (hydroxy-trimethyl aminobutyric acid), a compound that participates in the transfer of acyl groups across the inner mitochondrial membrane. (Gene Ontology, GO_0042413))
BMP4 (intermediate mesoderm formation)
ABL1 (regulation of actin binding)
HSD17B10, PNPT1, PRORP, TRMT10C (mitochondrial RNA 5'-end processing; Any process involved in forming the mature 5' end of an RNA molecule transcribed from a mitochondrial genome; occurs in the mitochondrion. (Gene Ontology, GO_0000964))
CHCHD10 (mitochondrial nucleoid organization)
ERBIN (basal protein localization; Any process in which a protein is transported to, or maintained in, basal regions of the cell. (Gene Ontology, GO_0045175))
RHOA (regulation of modification of postsynaptic structure)
NCBP1, NCBP2, NCBP3, PHAX (snRNA export from nucleus; The directed movement of snRNA from the nucleus to the cytoplasm. (Gene Ontology, GO_0006408))
AIM2, MEFV (pyroptosome complex assembly)
ETV1, ISL2, POU4F1, RUNX1, RUNX3 (peripheral nervous system neuron differentiation)
SLC16A3, SLC16A7, SLC16A8, SLC5A8 (lactate transport; The directed movement of lactate into, out of or within a cell, or between cells, by means of some agent such as a transporter or pore. Lactate is 2-hydroxypropanoate, CH3-CHOH-COOH; L(+)-lactate is formed by anaerobic glycolysis in animal tissues, and DL-lactate is found in sour milk, molasses and certain fruit juices. (Gene Ontology, GO_0015727))
MED25 (regulation of mediator complex assembly; Any process that modulates the frequency, rate or extent of mediator complex assembly. (Gene Ontology, GO_2001176))
EXOSC7, EXOSC8, EXOSC9 (U5 snRNA 3'-end processing)
CHMP6 (ESCRT III complex assembly)
